Disease: colonic disease
Species: Rattus norvegicus
Database: Alliance of Genome Resources disease annotations
Description: A intestinal disease located in the colon.
Identifier: DOID:5353
Synonyms: colon disorder; colonic diseases
Parent terms: is a intestinal disease
Child terms with annotated genes: colitis (169); intestinal pseudo-obstruction (14); functional diarrhea (1); megacolon (29); diverticulitis of colon (2); functional colonic disease (18); Colonic Diverticulosis (2); Colorectal Neoplasms (531)
Further genes annotated only to more specific terms: 660
Evidence codes: IDA direct assay; IEA electronic annotation; IEP expression pattern; IMP mutant phenotype

Associated genes (68):
- Abce1 (ATP binding cassette subfamily E member 1): marker via orthology, IEA based on ABCE1 (Hsa)
- Alb (albumin): marker via orthology, IEA based on ALB (Hsa)
- Apc (APC regulator of WNT signaling pathway): implicated, IMP (Apc<Pirc>) PMID:17360473; IMP PMID:17360473
- Bcl2 (BCL2, apoptosis regulator): marker, IEP PMID:17404573
- Braf (B-Raf proto-oncogene, serine/threonine kinase): implicated via orthology, IEA based on BRAF (Hsa)
- Ca12 (carbonic anhydrase 12): marker via orthology, IEA based on CA12 (Hsa)
- Cad (carbamoyl-phosphate synthetase 2, aspartate transcarbamylase, and dihydroorotase): marker, IEP PMID:7053379
- Ccl12 (C-C motif chemokine ligand 12): implicated via orthology, IEA based on CCL2 (Hsa)
- Ccl2 (C-C motif chemokine ligand 2): implicated via orthology, IEA based on CCL2 (Hsa)
- Ccne1 (cyclin E1): marker, IEP PMID:14614307
- Cdkn2a (cyclin-dependent kinase inhibitor 2A): marker, IEP PMID:12189186
- Col18a1 (collagen type XVIII alpha 1 chain): implicated, IDA PMID:16437622
- Dnmt1 (DNA methyltransferase 1): marker, IEP PMID:23717604 | implicated, IDA PMID:19723570
- Dnmt3b (DNA methyltransferase 3 beta): implicated via orthology, IEA based on DNMT3B (Hsa)
- Ehmt2 (euchromatic histone lysine methyltransferase 2): implicated via orthology, IEA based on EHMT2 (Hsa)
- Ercc1 (ERCC excision repair 1, endonuclease non-catalytic subunit): implicated via orthology, IEA based on ERCC1 (Hsa)
- F5 (coagulation factor V): marker, IEP PMID:25200834
- F7 (coagulation factor VII): marker via orthology, IEA based on F7 (Hsa)
- Fas (Fas cell surface death receptor): marker, IEP PMID:15796164
- Fos (Fos proto-oncogene, AP-1 transcription factor subunit): implicated via orthology, IEA based on FOS (Hsa)
- Ghr (growth hormone receptor): implicated via orthology, IEA based on GHR (Hsa)
- Gsk3b (glycogen synthase kinase 3 beta): implicated via orthology, IEA based on GSK3B (Hsa) | marker via orthology, IEA based on GSK3B (Hsa)
- Gstm1 (glutathione S-transferase mu 1): implicated via orthology, IEA based on GSTM1 (Hsa)
- Gstm2 (glutathione S-transferase mu 2): implicated via orthology, IEA based on GSTM1 (Hsa)
- Hdac2 (histone deacetylase 2): implicated via orthology, IEA based on HDAC2 (Hsa)
- Hif1a (hypoxia inducible factor 1 subunit alpha): implicated via orthology, IEA based on HIF1A (Hsa)
- Hnrnpa1 (heterogeneous nuclear ribonucleoprotein A1): marker via orthology, IEA based on HNRNPA1 (Hsa)
- Hnrnph1 (heterogeneous nuclear ribonucleoprotein H1): marker via orthology, IEA based on HNRNPH1 (Hsa)
- Il21 (interleukin 21): marker via orthology, IEA based on IL21 (Hsa)
- Il6 (interleukin 6): marker, IEP PMID:31666482
- Itih4 (inter-alpha-trypsin inhibitor heavy chain 4): marker, IEP PMID:25200834
- Jak3 (Janus kinase 3): marker, IEP PMID:23514809
- Kdm4b (lysine demethylase 4B): marker via orthology, IEA based on KDM4B (Hsa)
- Kdm5b (lysine demethylase 5B): implicated via orthology, IEA based on KDM5B (Hsa)
- Kras (KRAS proto-oncogene, GTPase): implicated via orthology, IEA based on KRAS (Hsa)
- Mapk1 (mitogen activated protein kinase 1): marker via orthology, IEA based on MAPK1 (Hsa)
- Mapk3 (mitogen activated protein kinase 3): marker via orthology, IEA based on MAPK3 (Hsa)
- Mapk8 (mitogen-activated protein kinase 8): marker via orthology, IEA based on MAPK8 (Hsa)
- Mbd4 (methyl-CpG binding domain 4 DNA glycosylase): marker via orthology, IEA based on MBD4 (Hsa) | implicated via orthology, IEA based on MBD4 (Hsa)
- Men1 (menin 1): implicated, IMP PMID:15054094
- Met (MET proto-oncogene, receptor tyrosine kinase): marker via orthology, IEA based on MET (Hsa)
- Mir20a (microRNA 20a): marker via orthology, IEA based on MIR20A (Hsa)
- Mmp1 (matrix metallopeptidase 1): implicated via orthology, IEA based on MMP1 (Hsa)
- Mmp1b (matrix metallopeptidase 1b (interstitial collagenase)): implicated via orthology, IEA based on MMP1 (Hsa)
- Mmp2 (matrix metallopeptidase 2): marker, IEP PMID:23149858
- Mmp3 (matrix metallopeptidase 3): implicated via orthology, IEA based on MMP3 (Hsa)
- Mmp9 (matrix metallopeptidase 9): marker, IEP PMID:20428773; IEP PMID:23149858 | implicated, IDA PMID:21268133
- Mre11 (MRE11 double strand break repair nuclease): implicated via orthology, IEA based on MRE11 (Hsa)
- Myc (MYC proto-oncogene, bHLH transcription factor): implicated, IDA PMID:22641368
- Nap1l1 (nucleosome assembly protein 1-like 1): marker via orthology, IEA based on NAP1L1 (Hsa)
- Nod2 (nucleotide-binding oligomerization domain containing 2): implicated via orthology, IEA based on NOD2 (Hsa)
- Pdcd1 (programmed cell death 1): marker, IEP PMID:24165459
- Pik3r3 (phosphoinositide-3-kinase regulatory subunit 3): marker via orthology, IEA based on PIK3R3 (Hsa)
- Plau (plasminogen activator, urokinase): implicated via orthology, IEA based on PLAU (Hsa)
- Pms2 (PMS1 homolog 2, mismatch repair system component): implicated via orthology, IEA based on PMS2 (Hsa)
- Pold1 (DNA polymerase delta 1, catalytic subunit): implicated via orthology, IEA based on POLD1 (Hsa)
- Pole (DNA polymerase epsilon, catalytic subunit): implicated via orthology, IEA based on POLE (Hsa)
- Ppp1r9b (protein phosphatase 1, regulatory subunit 9B): marker via orthology, IEA based on PPP1R9B (Hsa)
- Ptgs2 (prostaglandin-endoperoxide synthase 2): implicated, IMP PMID:21268133
- Runx3 (RUNX family transcription factor 3): implicated via orthology, IEA based on RUNX3 (Hsa)
- Sav1 (salvador family WW domain containing protein 1): implicated via orthology, IEA based on Sav1 (Mmu)
- Snrpf (small nuclear ribonucleoprotein polypeptide F): marker via orthology, IEA based on SNRPF (Hsa)
- Sod2 (superoxide dismutase 2): implicated via orthology, IEA based on SOD2 (Hsa)
- Spint1 (serine peptidase inhibitor, Kunitz type 1): marker via orthology, IEA based on SPINT1 (Hsa)
- Sult1a1 (sulfotransferase family 1A member 1): implicated via orthology, IEA based on SULT1A1 (Hsa)
- Tgfb2 (transforming growth factor, beta 2): implicated via orthology, IEA based on TGFB2 (Hsa)
- Tyms (thymidylate synthetase): marker, IEP PMID:10523711
- Xdh (xanthine dehydrogenase): marker, IEP PMID:3163916
